microRNA set: Nucleolus
Species: Homo sapiens
Database: miEAA, RNALocate precursor

microRNAs (1):
hsa-mir-148a
